Organism: Homo sapiens
Source: MSigDB 2026.2.Hs, GO biological process

Members (44):
BRD3 CDC73 COL11A1 COL12A1 COL4A2 COL5A1 COL5A2 COL6A1 COL7A1 COL8A1 CTR9 DKK1 EOMES FN1 GSC-DT HMGA2 INHBA ITGA4 ITGA5 ITGA7 ITGAV ITGB2 ITGB5 LAMA3 LAMB1
LAMB3 LEO1 MACROH2A1 MESP1 MIXL1 MMP14 MMP15 MMP2 MMP8 MMP9 NANOG NODAL PAF1 POU5F1 RTF1 SETD2 SOX17 SOX2 VTN

Gene list: GOBP_ENDODERMAL_CELL_DIFFERENTIATION
endodermal cell differentiation
Exact source: GO:0035987
